Organism: Homo sapiens
Source: Enrichr library GO Biological Process 2026
Set type: genes annotated to a Gene Ontology biological process
Resource: http://www.geneontology.org/

Genes (29):
GSN FGF12 SCN2A SCN10A SCN2B KCNQ1 CACNA2D1 SCN4A SCN3A SCN1B SCN1A CACNA1G KCNE2 SCN5A SCN9A SCN11A PKP2 KCNJ2 CACNA1D PIK3CA ATP1A1 CACNA1C SCN4B SCN3B TNNC1
CAMK2D SCN8A SCN7A KCNE1

Gene set: Cardiac Muscle Cell Contraction (GO:0086003)
